Organism: Homo sapiens
Source: ChEA3, Enrichr query co-occurrence library
Content: the 300 genes that most often appear with the factor in gene lists submitted for enrichment analysis

Co-occurring genes (299):
NCOA3, HNRNPA2B1, HNRNPU, HSPA8, DDX5, MRPS7, RBM39, SRSF1, HNRNPH1, HNRNPM, SRSF2, SFPQ, SRSF3, EPRS1, GNPDA1, BCLAF1, SRSF7, EIF4G2, MATR3, TRA2B, HNRNPK, MRPS12, FUBP1, LUC7L3, EIF4A2,
HNRNPD, HSP90AB1, TRAF3, YWHAZ, SYNCRIP, DHX15, DDX17, DDX3X, HNRNPC, ACTB, HNRNPDL, SF3B1, PABPC1, KPNB1, GAPDH, ALDOA, DDR2, RAN, EEF1A1, CCT2, SERBP1, HSP90AA1, XPO1, NUCLEOLIN, HNRNPR,
PKM, NPM1, PCBP2, ENO1, HSP90B1, SRSF11, TUBB2A, RPS24, DNAJA1, HNRNPAB, SET, MBNL1, CTDSP2, HNRNPA1, EIF5, MAT2A, NONO, LDHA, HSPD1, EEF2, VIM, SRSF6, G3BP1, TUBA1B, YWHAE,
HSPA5, CSDE1, PGK1, ACTG1, YBX1, PNN, CFL1, CAPRIN1, PRRC2C, MYL6, RPL5, HSPA9, PNISR, UBE2D3, RBM25, YWHAB, BHLHE40, EIF4A1, TFRC, SON, RPS2, EWSR1, PTBP1, CLTC, ILF2,
PPIA, ATP2A2, NAP1L1, HMGB1, SRSF5, CBX3, RBMX, CIRBP, TPI1, SLC38A2, DHX9, OGT, RPL4, MTCH1, CCT3, TXNIP, ATP5F1A, DDX21, POLR1G, ATP5F1C, ACTR2, GNAS, RPS3, RPL3, B2M,
RPL13A, ILF3, RACK1, ANXA1, RTN4, EIF6, RPS11, NUCKS1, HSPH1, TARDBP, SLC25A3, CANX, HNRNPA3, KHDRBS1, CCT6A, ANXA2, ATP5F1B, NACA, BUB3, YWHAQ, RPL18, XRCC5, RPL12, FUS, TPT1,
ACTR3, ACLY, CSE1L, DYNLL1, WSB1, FXR1, H2AZ1, COLEC11, RPL19, HOOK2, CHD4, CALM1, CSNK1A1, PFN1, CTNNB1, EIF4G1, WDR1, RPL6, RPS23, RPLP0, RPS5, RPS15A, AURKB, CCT5, TPM3,
HMGB2, SRRM2, RPL7A, POLR1B, RPL37A, RPS6, NASP, HNRNPH3, SMC4, RPL31, PRNP, RPL15, TOP2A, RPL8, TCP1, PDPK1, TMED2, TUBA1A, RNASE1, RPS25, PRPF8, ERH, DDX6, MORF4L2, KPNA2,
PAPOLA, DDOST, HNRNPL, RPL11, CALU, TMPO, CCT4, TNPO1, SUB1, VCP, RPL17, U2SURP, RAD23B, RPL9, SRFBP1, CHD9, MRPL13, DEK, PPP2CA, RPS19, EZR, SLC22A5, MAPRE1, CCT7, KIF5B,
RPL14, NUFIP2, CCT8, BZW1, EIF3E, RPS14, QKI, SNRNP70, RHOA, SNRPD2, PRDX1, OGA, HNRNPF, PRKCSH, RPL22, CD44, UBE2N, RPS9, PSMA3, NKTR, KTN1, TRIM28, MCL1, GNB1, RPL27A,
EIF3D, EIF3B, CPSF6, PSMA7, EIF4B, ATP1A1, CYCS, ATRX, LRRFIP1, RPS21, G3BP2, PRKAR1A, CNBP, RPL28, JMJD1C, LGALS1, RPL10A, STMN1, EIF5A, PRPF40A, HMGN1, PTMA, TUBB4B, NOP56, YWHAG,
WNK1, PCBP1, CALR, SLC38A1, RPLP2, TUBA1C, LPP, ETF1, SLC25A5, PTGES3, RSL24D1, PCNA, RPS27A, GDI2, RAD21, SRP9, RPS3A, ZNF638, ARGLU1, SMARCA4, TAF15, HMGCS1, EIF2S3, PPP1CB

Transcription factor: ZNF207 (zinc finger protein 207)
